# Ketone Biosynthetic Process (GO:0042181)

Organism: Homo sapiens
Source: Enrichr library GO Biological Process 2026
Set type: genes annotated to a Gene Ontology biological process
Resource: http://www.geneontology.org/

Genes (15):
CACNA1H CYP11B1 SIRT6 FSHB LHB SCP2 CYP17A1 HSD3B1 HSD17B1 AKR1C3 CYP11B2 UBIAD1 SRD5A2 CYP21A2 TPI1
